# PRICKLE1

Organism: Homo sapiens
Source: miEAA, miRTarBase mature

microRNAs (77):
hsa-miR-6779-5p, hsa-miR-650, hsa-miR-4257, hsa-miR-6514-3p, hsa-miR-3689a-3p, hsa-miR-3612, hsa-miR-147a, hsa-miR-3122, hsa-miR-887-5p, hsa-miR-4732-3p, hsa-miR-6831-3p, hsa-miR-4799-5p, hsa-miR-17-5p, hsa-miR-5693, hsa-miR-6883-5p, hsa-miR-340-5p, hsa-miR-203b-3p, hsa-miR-6780a-5p, hsa-miR-2467-3p, hsa-miR-4769-5p, hsa-miR-192-5p, hsa-miR-331-3p, hsa-miR-30b-3p, hsa-miR-1910-3p, hsa-miR-4325,
hsa-miR-6785-5p, hsa-miR-215-5p, hsa-miR-6499-3p, hsa-miR-4704-3p, hsa-miR-6801-3p, hsa-miR-4793-3p, hsa-miR-6810-3p, hsa-miR-6086, hsa-miR-1273h-5p, hsa-miR-214-5p, hsa-miR-644a, hsa-miR-6811-3p, hsa-miR-4668-3p, hsa-miR-450a-1-3p, hsa-miR-4648, hsa-miR-3689b-3p, hsa-miR-7106-5p, hsa-miR-6788-5p, hsa-miR-4284, hsa-miR-1827, hsa-miR-6799-5p, hsa-miR-551b-5p, hsa-miR-5186, hsa-miR-24-3p, hsa-miR-6771-3p,
hsa-miR-4728-5p, hsa-miR-6732-3p, hsa-miR-149-3p, hsa-miR-1247-3p, hsa-miR-6511a-5p, hsa-miR-6516-5p, hsa-miR-3689c, hsa-miR-377-5p, hsa-miR-6780b-3p, hsa-miR-581, hsa-miR-30c-2-3p, hsa-miR-1233-5p, hsa-miR-4654, hsa-miR-665, hsa-miR-3911, hsa-miR-3127-3p, hsa-miR-6513-5p, hsa-miR-6778-5p, hsa-miR-455-3p, hsa-miR-6756-3p, hsa-miR-6847-3p, hsa-miR-2355-5p, hsa-miR-30c-1-3p, hsa-miR-3913-5p, hsa-miR-488-5p,
hsa-miR-6818-5p, hsa-miR-92b-5p
